# Leber congenital amaurosis 13

Organism: Saccharomyces cerevisiae S288C
Source: Alliance of Genome Resources disease annotations
Evidence codes: IEA electronic annotation

A Leber congenital amaurosis thatis characterized by mild or absent hyperopia, transient improvement of visual acuity, and eventual macular atrophy with severe disease progression and has material basis in mutation in the RDH12 gene on chromosome 14q23.3.

Associated genes (1):
- ENV9 (Env9p): implicated via orthology, IEA based on RDH12 (Hsa)

Identifier: DOID:0110330
Synonyms: LCA13; RDH12-RELATED CONDITION
Parent terms: is a autosomal dominant disease; is a autosomal recessive disease; is a Leber congenital amaurosis
